# Kaposi's sarcoma

Organism: Mus musculus
Source: Alliance of Genome Resources disease annotations
Evidence codes: IEA electronic annotation

A connective tissue cancer that derives from lymphatic endothelium, and derives from spindle cells, results in formation of vascular channels that fill with blood cells, has material basis in Human herpesvirus 8 (Rhadinovirus humangamma8).

Associated genes (7):
- Bptf (bromodomain PHD finger transcription factor): implicated via orthology, IEA based on BPTF (Hsa)
- Kir3dl1 (killer cell immunoglobulin-like receptor, three domains, long cytoplasmic tail, 1): implicated via orthology, IEA based on KIR3DS1 (Hsa)
- Kir3dl2 (killer cell immunoglobulin-like receptor, three domains, long cytoplasmic tail, 2): implicated via orthology, IEA based on KIR3DS1 (Hsa)
- Rac1 (Rac family small GTPase 1): implicated via orthology, IEA based on RAC1 (Hsa)
- Fgfr2 (fibroblast growth factor receptor 2): marker via orthology, IEA based on FGFR2 (Hsa)
- Il6 (interleukin 6): implicated via orthology, IEA based on IL6 (Hsa)
- Fgf2 (fibroblast growth factor 2): implicated via orthology, IEA based on FGF2 (Hsa)

Identifier: DOID:8632
Synonyms: Kaposi sarcoma; Kaposis sarcoma; multiple idiopathic pigmented hemangiosarcoma
Parent terms: is a sarcoma; is a connective tissue cancer; is a Herpesviridae Infections; is a Vascular Tissue Neoplasms
